Set: PMC10202647-cvad010 Supplementary data.pdf-3-NTRK2 NTRK2
Species: Homo sapiens
Database: Enrichr library Rummagene kinases
Study: PMC10202647
Set type: gene sets mined from supplementary tables of open-access papers
Resource: https://rummagene.com/

Genes (10):
AKR1B10, PSMD5, SIAH3, PLSCR5, SPOCK3, CDH11, NETO1, SMOC1, PRRX2, AKR1B15
